# Toll-like receptor binding

Organism: Homo sapiens
Source: Gene Ontology annotations
Aspect: molecular function
Evidence codes: IBA biological aspect of ancestor; IEA electronic annotation; IPI physical interaction

Binding to a Toll-like protein, a pattern recognition receptor that binds pattern motifs from a variety of microbial sources to initiate an innate immune response.

Genes annotated directly (6):
- CD36 (CD36 molecule (CD36 blood group)): enables, IPI with TLR4, TLR6 (occurs in monocyte; part of cellular response to amyloid-beta; occurs in monocyte; part of cellular response to low-density lipoprotein particle stimulus) PMID:20037584
- MYD88 (MYD88 innate immune signal transduction adaptor): enables, IBA; IEA
- SYK (spleen associated tyrosine kinase): enables, IEA
- TLR2 (toll like receptor 2): enables, IPI with TLR1, TLR6 PMID:16880211
- TOLLIP (toll interacting protein): enables, IPI with TLR4 PMID:11441107; IPI with TLR2 PMID:11441107
- UNC93B1 (unc-93B1 regulator of TLR signaling): enables, IPI with TLR3, TLR7 PMID:33432245; IEA; IBA

Further genes annotated to more specific terms (7):
- LY96 (lymphocyte antigen 96)
- S100A8 (S100 calcium binding protein A8)
- S100A9 (S100 calcium binding protein A9)
- TIRAP (TIR domain containing adaptor protein)
- TLR1 (toll like receptor 1)
- TLR10 (toll like receptor 10)
- TLR6 (toll like receptor 6)

Identifier: GO:0035325
Synonyms: TLR binding
Parent terms: is a signaling receptor binding
Child terms with annotated genes: Toll-like receptor 4 binding (4); Toll-like receptor 2 binding (4)
